dolichyl-phosphate-mannose-protein mannosyltransferase complex
Saccharomyces cerevisiae S288C, Gene Ontology annotations

A complex that possesses dolichyl-phosphate-mannose-protein mannosyltransferase activity; usually includes members of the PMT1 and PMT2 protein subfamilies.

Identifier: GO:0031502
Synonyms: protein O-mannosyltransferase complex
Parent terms: is a mannosyltransferase complex; is a membrane protein complex; is a endoplasmic reticulum protein-containing complex; part of endoplasmic reticulum membrane
Child terms with annotated genes: dolichyl-phosphate-mannose-protein mannosyltransferase Pmt1p-Pmt2p dimer complex (2); dolichyl-phosphate-mannose-protein mannosyltransferase Pmt1p-Pmt3p dimer complex (2); dolichyl-phosphate-mannose-protein mannosyltransferase Pmt5p-Pmt2p dimer complex (2); dolichyl-phosphate-mannose-protein mannosyltransferase Pmt5p-Pmt3p dimer complex (2); dolichyl-phosphate-mannose-protein mannosyltransferase Pmt4p homodimer complex (1)
Aspect: cellular component
Evidence codes: IEA electronic annotation

Genes annotated directly: part of, IEA (4):
PMT5 PMT1 PMT3 PMT2

Further genes annotated to more specific terms (1):
- PMT4 (dolichyl-phosphate-mannose-protein mannosyltransferase)
